dipyridamole CTD 00005856
Homo sapiens, Enrichr library DSigDB

Set type: genes related to a drug: targets, kinase assay hits, perturbation signatures and literature links
Resource: http://tanlab.ucdenver.edu/DSigDB/DSigDBv1.0/

Genes (74):
ABCB1, ABCB11, ABCC4, ALOX15B, APOE, ATAD5, ATM, BCL2L1, BRCA1, CASP3, CASP7, CASP8, CD40LG, CFLAR, COL1A1, COL3A1, CRHBP, CRHR2, CYP2C19, CYP2C9, CYP2D6, CYP3A4, DIABLO, DRD1, DRD2,
EHMT2, FADD, FOS, GMNN, GNAI1, HSD17B10, HSP90AA1, HSP90AB1, IL1B, INSR, KAT2A, KEAP1, MAPK8, MCOLN1, NFE2L2, NOD2, NPPB, ORM1, ORM2, PDE10A, PDE11A, PDE5A, PDE7A, PDE7B, PDE8A,
PDE8B, PLAT, PLK1, PRMT1, RCAN1, RGS12, RIPK2, SLC22A2, SLC29A1, SLC29A2, SLC47A1, SLC4A1, TDP1, TGFB1, THRB, TLR9, TNNC1, TNNI3, TNNT2, TRHR, TSG101, TSHR, USP1, VEGFA
